Curated Gene Ontology annotations of one organism
Evidence codes: ISS sequence or structural similarity

host cell cytoplasm (cellular component, GO:0030430)
- P03245 (E1B 55 kDa protein): located in, ISS; is active in, ISS

host cell nucleus (cellular component, GO:0042025)
- DBP (DNA-binding protein): located in, ISS
- P03245: located in, ISS
- L1 (Packaging protein 3): located in, ISS
- P03256 (Early E1A protein): located in, ISS
- POL (DNA polymerase): located in, ISS

viral capsid (cellular component, GO:0019028)
- DBP: located in, ISS

DNA binding (molecular function, GO:0003677)
- DBP: enables, ISS

ubiquitin-like ligase-substrate adaptor activity (molecular function, GO:1990756)
- P03245: enables, ISS

symbiont-mediated perturbation of host ubiquitin-like protein modification (biological process, GO:0039648)
- P03245: involved in, ISS

viral DNA genome replication (biological process, GO:0039693)
- DBP: involved in, ISS

viral DNA strand displacement replication (biological process, GO:0039687)
- DBP: involved in, ISS

Organism: Human adenovirus 7
